cd200r1
Homo sapiens, Harmonizome dataset GeneRIF Biological Term Annotations

CD200 receptor 1. This gene encodes a receptor for the OX-2 membrane glycoprotein. Both the receptor and substrate are cell surface glycoproteins containing two immunoglobulin-like domains. This receptor is restricted to the surfaces of myeloid lineage cells and the receptor-substrate interaction may function as a myeloid downregulatory signal. Mouse studies of a related gene suggest that this interaction may control myeloid function in a tissue-specific manner. Alternative splicing of this gene results in multiple transcript variants. [provided by RefSeq, Jul 2008] (NCBI Entrez Gene Database, 131450)

Set type: biological term
Association: gene-biological term associations from literature-supported statements describing functions of genes
Measurement: association by literature curation

Genes (2):
- CD200 (CD200 molecule)
- CD200R1 (CD200 receptor 1)
